Organism: Homo sapiens
Source: CellMarker 2.0
Tissue: Stomach
Condition: Gastric Cancer

Marker genes (7):
- ACTA2 (actin alpha 2, smooth muscle): experiment (PMID 32060101)
- CAV1 (caveolin 1): experiment (PMID 32060101)
- COL14A1 (collagen type XIV alpha 1 chain): experiment (PMID 32060101)
- COL1A1 (collagen type I alpha 1 chain): experiment (PMID 32060101)
- DCN (decorin): experiment (PMID 32060101)
- LUM (lumican): experiment (PMID 32060101)
- THY1 (Thy-1 cell surface antigen): experiment (PMID 32060101)

Cell type: Myofibroblast, Stomach, Gastric Cancer
Cell Ontology: CL:0000186
Papers: Single-Cell Genomic Characterization Reveals the Cellular Reprogramming of the Gastric Tumor Microenvironment. Clinical cancer research : an official journal of the American Association for 2020 (PMID 32060101)
